Organism: Homo sapiens
Source: Human Phenotype Ontology gene annotations

Genes with this phenotype in their diseases (2):
- COL1A1 (collagen type I alpha 1 chain): osteogenesis imperfecta type 3 (OMIM:259420)
- COL1A2 (collagen type I alpha 2 chain): osteogenesis imperfecta type 3 (OMIM:259420)

Phenotype: Severe generalized osteoporosis
Severe degree of osteoporosis.
Identifier: HP:0005897
Synonyms: Severe generalised osteoporosis; Severe, generalised osteoporosis; Severe, generalized osteoporosis
Parent terms: is a Generalized osteoporosis
